Set: PMC10165318-MCO2-4-e258-s001.docx-0-Down PRP3-KD Vs PRP3-wt 2
Species: Homo sapiens
Database: Enrichr library Rummagene signatures
Study: PMC10165318
Set type: gene sets mined from supplementary tables of open-access papers
Resource: https://rummagene.com/

Labelled down (21):
- CBLC (Cbl proto-oncogene C)
- CYP26B1 (cytochrome P450 family 26 subfamily B member 1)
- FBP1 (fructose-bisphosphatase 1)
- GRIK5 (glutamate ionotropic receptor kainate type subunit 5)
- HBQ1 (hemoglobin subunit theta 1)
- HNRNPD (heterogeneous nuclear ribonucleoprotein D)
- KCNJ9 (potassium inwardly rectifying channel subfamily J member 9)
- KRT17 (keratin 17)
- LRRC66 (leucine rich repeat containing 66)
- LSMEM2 (leucine rich single-pass membrane protein 2)
- LTB (lymphotoxin beta)
- MXRA8 (matrix remodeling associated 8)
- PHKG1 (phosphorylase kinase catalytic subunit gamma 1)
- POPDC2 (popeye domain cAMP effector 2)
- RANBP2 (RAN binding protein 2)
- SIK1 (salt inducible kinase 1)
- SLC34A3 (solute carrier family 34 member 3)
- SPOCD1 (SPOC domain containing 1)
- TMEM190 (transmembrane protein 190)
- TMIE (transmembrane inner ear)
- WNT4 (Wnt family member 4)
